Organism: Homo sapiens
Source: Enrichr library PheWeb 2019
Set type: genes mapped to variants associated with a trait
Resource: http://pheweb.sph.umich.edu/

Genes (23):
TGFA, SLC25A37, ZHX2, ADD2, GRM7, CFTR, PPDPF, TRDN, CTTNBP2, KCNG3, ITGA1, RP11-362K2.2, CNTN6, ADGRV1, ACO1, WNT2, CACNA1A, THY1, GFRA2, DOK6, KCNH7, LINC03122, PLCH1

Gene list: Diseases of pancreas
